Organism: Caenorhabditis elegans
Source: WormEnrichr library GO Molecular Function AutoRIF
Set type: genes linked to the term through PubMed papers that mention both

Genes (13):
ned-8 eif-3.F rnf-1 lin-23 cif-1 mel-26 mei-1 cul-4 glr-1 cand-1 cul-1 cul-2 cul-3

Gene set: ubiquitin-like protein ligase activity (GO:0061659)
